Organism: Caenorhabditis elegans
Source: Alliance of Genome Resources disease annotations
Evidence codes: IEA electronic annotation

Associated genes (1):
- nkcc-1 (Solute carrier family 12 member 1;Solute carrier family 12 member 9): implicated via orthology, IEA based on SLC12A1 (Hsa), Slc12a1 (Mmu)

Disease: Bartter disease type 1
A Bartter disease that has material basis in homozygous or compound heterozygous mutation in the sodium-potassium-chloride cotransporter-2 gene (SLC12A1) on chromosome 15q21.
Identifier: DOID:0110142
Synonyms: BARTS1; Bartter syndrome type 1; Bartter syndrome type 1 antenatal; Hyperprostaglandin E syndrome 1; HYPOKALEMIC ALKALOSIS WITH HYPERCALCIURIA 1, ANTENATAL; Hypokalemic alkalosis with hypercalciuria, antenatal
Parent terms: is a Bartter disease
